TG(20:2n6/18:2(9Z,12Z)/18:3(9Z,12Z,15Z))
Homo sapiens, Harmonizome dataset HMDB Metabolites of Enzymes

Link: http://www.hmdb.ca/metabolites/HMDB53465
Set type: metabolite
Association: protein-metabolite associations by manual literature curation
Measurement: association by literature curation

Genes (34):
APOA1, APOA4, APOA5, APOB, APOC3, APOE, CD36, CEL, CES1, CETP, CPT1A, CPT1B, CPT2, DGAT1, DGAT2, LIPA, LIPC, LIPE, LIPF, LIPG, LPL, MGLL, MOGAT1, MOGAT2, MOGAT3,
MTTP, P4HB, PLB1, PNLIP, PNLIPRP1, PNLIPRP2, PNPLA3, PNPLA4, SLC27A1
